Structure: zone A Johnston organ neuron
Species: Drosophila melanogaster
Database: Alliance of Genome Resources curated wild-type expression
Description: Johnston organ neuron (JON) that innervates zone A of the antennal mechanosensory and motor center (AMMC). The cell bodies of these neurons are located mainly in the inner layer of the Johnston organ, directly surrounding the antennal nerve (Kamikouchi et al., 2006; Ishikawa et al., 2017). These neurons respond to vibrations and are activated when stimulated with courtship pulse song, with greater activation at higher frequency (Kamikouchi et al., 2009).
Identifier: FBbt:00100008
Synonyms: JO-A; JO-A neuron; zone A Johnston's organ neuron; zone A JON
Parent terms: is a auditory sensory neuron; is a Johnston organ neuron

Genes expressed here (2):
- nan (nanchung): (adult stage, in situ reporter) PMID:19279630
- nompC (no mechanoreceptor potential C): (adult stage, in situ reporter) PMID:19279630
